KIN (Kin17 DNA and RNA binding protein)
Homo sapiens, ChEA3 tissue library, pancreas

Content: genes co-expressed with the factor in samples of this tissue

Co-expressed genes (300):
WDR31, SIGLEC21P, FKRP, S1PR3, REXO1L6P, CKBP1, MAPK9, TUBB8P5, DNAJB8, SIGLEC29P, REXO1L1P, PRB4, KLHL33, GRAMD4P2, CYP11B2, OR2T3, RP11-395L14.13, RP11-548K12.5, SPATA31B1P, KYNU, SPMIP8, TCP10L3, KLRD1, SERPINA13P, OPN1LW,
MTRFR, KIAA2012, ZNF562, RGR, CCDC125, RP11-124L9.2, NTRK3, GAPDHP53, USP17L23, UBQLN3, SPATA31E1, MARCKSL1P2, SLC7A15P, INO80C, GJA8, CETN1, FGF13, RP5-1000K24.2, TEX9, CYB5R5, KIR3DL3, KCNV1, ZNF670-ZNF695, SMAD2, AKR1B15,
STK33, SLC22A25, NOS2P3, MGAT4C, HELB, OR7E94P, APOL4, TOGARAM2, SPATA31A3, ERVW-1, HTRA4, SHISA9, ABCA9, TPH2, PCDHA4, ALG11, SLCO1A2, CFAP92, BPIFA3, KCNB1, ZKSCAN3, CTCFL, RDH16, RP11-536C10.21, RP11-169L17.3,
B4GALNT2, RP13-580B18.2, FKBP4P8, CDH8, SLC27A5, MCF2L2, CPN2, OR11A1, DNM1P34, CHP2, ZNF200, RP11-583F24.3, ZNF470, TTC7B, SMG1P7, SLC14A2, RP11-989E6.11, CYB5R4, CLN5, SUCLG2P4, CSPG4P12, SYNPO2L, RP11-726G1.1, NEGR1, POU2AF1,
FTO, SPATA31E2P, AL023806.1, PCSK5, ZNF519, HNRNPA1P54, GALR1, NPAP1P4, LECT2, SLC2A5, LPA, NUP210P1, AC008132.13, CFAP69, SPATA31A7, EFCAB12, GRIN2B, FCGR2A, DMRTB1, DNAH11, CTD-2593A12.3, ZNF788P, GOLGA8R, GADL1, MTO1,
ROCK1P1, AC008072.1, KLF8, AC009299.4, USP6, DYNAP, RP11-10O17.1, TMC2, HTR3D, HLA-L, LRTM2, FAM166AP6, WDPCP, H1-4, BX004987.1, LILRB5, FAM169BP, CACNB4, ZC3H11D, IGFL4, ACSM2A, CYP4A11, RP11-822E23.6, RP11-823P9.3, AC105342.1,
RP11-455G16.1, FOXD4L5, RP11-307A17.2, DNM1P51, FRG2LP, PPIP5K2, TTC34, PATE4, WTIP, SFTPB, DNAAF4, C12orf76, RP11-775L16.1, CAPS2, C4BPB, USP17L2, RP11-402K9.1, KATNAL2, KIR3DX1, HERC2P4, PATE2, PARP15, DMRTC2, TUBB8, RP11-12A20.6,
TBC1D28, LINC02898, RP11-505K1.1, RP11-597A11.3, ZAN, TLR12P, RP11-74M13.4, GLIPR1L2, CECR7, MED9, CT476828.21, CT476828.5, LINC00680, MRPS5, AC127383.1, CA5A, PHKG1P2, TBC1D29P, ANKRD20A19P, AZGP1P1, SLC24A4, PRAMEF30P, ABCA13, CMSS1, DUX4L34,
RP11-9J18.1, SULT1C5P, CCDC122, CT476828.20, CTBP2P3, ANTXRL, OLA1P3, SHC4, RP11-486O13.3, RP11-285M22.2, CACNG3, RP5-1063M23.3, NOBOX, ACSBG1, GSTO2, TEKTL1, PRNT, SLC29A4P2, GOLGA8F, PTPRVP, CHAT, GOT1L1, RP11-452D2.2, ZNF646P1, TBC1D3P5,
CICP20, RPL3L, ZNF445, C12orf60, MPP4, USP17L7, KCNE1, SIGLEC8, MROH4P, UTS2B, CCDC144NL, POLR1HASP, C2CD3, RP11-232A1.2, MYO15A, SAG, KRT71, PUS7L, KRT42P, MYORG, RP11-766F14.2, POTEC, RILPL2, PRB2, SLC6A6P1,
DLGAP2, PLEKHD1, PRMT8, PRR30, RP11-432M8.5, ABCD1P2, FAM221A, ABCA6, ACBD7, WDR89, GRM6, OR4K3, AE000660.4, CASP10, EPS15P1, KCNA1, ARGFXP1, MOXD2P, FER1L5, RP11-104C4.2, PLA2G2F, ANKLE1, PRDM7, DDHD1, HLA-DQA1,
SLC22A20P, MTCO1P9, AGBL1, OR10U1P, CYP2E1, TAF1L, GOLGA2P11, ADH4, SLC22A12, CHRNA7, RP11-114H7.2, RPL23AP82, ACOT11, BIN2P2, ALOX15P2, RP11-93K22.7, ADAM6, MS4A4E, MTND2P20, CCDC27, OPN1MW3, RP11-98J23.1, PPP5D1P, RPS6KA5, SPATA31D5P
